Organism: Homo sapiens
Source: miEAA, GO Annotations indirect mature

microRNAs (2):
hsa-miR-148b-3p, hsa-miR-513a-3p

microRNA set: choriogonadotropin hormone receptor activity (GO:0035472)
